# congenital myasthenic syndrome 3C

Organism: Xenopus laevis
Source: Alliance of Genome Resources disease annotations
Evidence codes: IEA electronic annotation

A congenital myasthenic syndrome characterized by autosomal recessive inheritance of postsynaptic neuromuscular junction defects, low amplitude of the miniature endplate potential and current, and early-onset muscle weakness that has material basis in compound heterozygous mutation in the CHRND gene on chromosome 2q37.

Associated genes (1):
- chrnd.L (cholinergic receptor, nicotinic delta L homeolog): implicated via orthology, IEA based on CHRND (Hsa)

Identifier: DOID:0110664
Synonyms: CMS3C; congenital myasthenic syndrome 3C associated with acetylcholine receptor deficiency
Parent terms: is a autosomal recessive disease; is a congenital myasthenic syndrome
